Organism: Homo sapiens
Source: miEAA, miRTarBase mature

microRNAs (19):
- hsa-miR-335-5p
- hsa-miR-5189-5p
- hsa-miR-1277-5p
- hsa-miR-3187-5p
- hsa-miR-1298-3p
- hsa-miR-4469
- hsa-miR-3126-3p
- hsa-miR-3924
- hsa-miR-4678
- hsa-miR-331-5p
- hsa-miR-296-3p
- hsa-miR-378g
- hsa-miR-190a-3p
- hsa-miR-4486
- hsa-miR-1285-3p
- hsa-miR-612
- hsa-miR-5011-5p
- hsa-miR-6860
- hsa-miR-6509-5p

microRNA set: PPP1R1A
